Organism: Homo sapiens
Source: miEAA, GO Annotations indirect mature

microRNAs (2):
hsa-miR-320a-3p, hsa-miR-15b-5p

microRNA set: cytochrome complex assembly (GO:0017004)
